CHAULMOSULFONE
Homo sapiens, Probes & Drugs

Targets (6):
- TDP1 (tyrosyl-DNA phosphodiesterase 1): biochemical pActivity 4.45
- USP2 (ubiquitin specific peptidase 2): biochemical pActivity 4.6
- KMT2A (lysine methyltransferase 2A): biochemical pActivity 4.4
- ALOX15 (arachidonate 15-lipoxygenase): biochemical pActivity 4.8
- MEN1 (menin 1): biochemical pActivity 4.4
- CYP3A4 (cytochrome P450 family 3 subfamily A member 4): biochemical pActivity 4.5
